# PMC8194991-s2 Gse95849 Dm bbab197.xls-Down-Gene Symbol

Organism: Homo sapiens
Source: Enrichr library Rummagene signatures
Set type: gene sets mined from supplementary tables of open-access papers
Resource: https://rummagene.com/

Labelled down (143):
A1CF ABCB9 ACBD7 ACYP2 ADAD2 ADAM18 ADCY5 ADGRF4 AKNAD1 ALDH7A1 ALX4 ANKS1B AP1S3 ASXL3 B3GALT5 C9 CAMKV CASQ2 CEACAM1 CEACAM5 CEACAM6 CEACAM7 CFAP300 CHRNA6 CXADR
DRD5 DSCAM ECT2L ESR1 EVPL FAM217A FBLN1 FOXD4 FOXD4L1 FOXD4L3 FOXD4L4 FOXD4L5 FOXD4L6 FOXP4 GALNT17 GFOD1 GPX5 GRIA2 HAVCR1 IL17RD JPH4 KLK1 KRT32 KRTAP2-1 KRTAP2-2
KRTAP2-3 KRTAP2-4 KRTAP3-3 LCE3A LCE3B LCE3C LCE3D LCE3E LHFPL3 LHX2 LHX6 LIPI LYPD6 MEAK7 MEIS2 MLF1 MPPED2 MTHFR MVB12B MYL1 NALF1 NAPEPLD NECTIN4 NLGN1 NME5
NOL4 NR1D2 NYAP2 OR1N2 OR4D11 OR5AK2 OR5AK3P OTUD7A OTULIN PABPC5 PALD1 PARD6G PCDHB16 PDE10A PDZRN4 PEG3 PIK3R3 PLEKHA8 PLEKHA8P1 PLXNA4 POPDC3 PROX1 PRXL2C PSG1 PSG3
PSG4 PSG6 PSG7 PSG8 PSG9 PSTK RABGGTB RAX RBFOX1 RCL1 RHOJ RIPK1 RNF125 RNF17 ROS1 RPL27A SERPINF1 SGSM1 SHANK2 SIX4 SLC14A2 SMN1 SMN2 SNTN SPINK14
TAS2R13 TCERG1L TFAP2A THSD4 TMEM67 TMPRSS2 UGT2B10 UGT2B11 UGT2B15 UGT2B17 UGT2B28 UGT2B4 UGT2B7 VASH2 WDR17 ZBP1 ZMYM3 ZNF507

Study: PMC8194991, GSE95849
